Gene list: Acute Otitis Media
Species: Homo sapiens
Database: Harmonizome dataset DisGeNET Gene-Disease Associations
Link: https://www.disgenet.org/browser/0/1/0/C0271429
Set type: disease
Association: gene-disease associations curated from genetic association studies
Measurement: genetic association by data aggregation from genome-wide association and other genetic association studies

Genes (23):
- CD14 (CD14 molecule)
- CD44 (CD44 molecule (IN blood group))
- CIITA (class II major histocompatibility complex transactivator)
- CX3CR1 (C-X3-C motif chemokine receptor 1)
- DHRS2 (dehydrogenase/reductase 2)
- HSPB3 (heat shock protein family B (small) member 3)
- IFNG (interferon gamma)
- IL10 (interleukin 10)
- IL1B (interleukin 1 beta)
- IL6 (interleukin 6)
- JAK3 (Janus kinase 3)
- MBL2 (mannose binding lectin 2)
- MPO (myeloperoxidase)
- MUC5B (mucin 5B, oligomeric mucus/gel-forming)
- NT5E (5'-nucleotidase ecto)
- RFX5 (regulatory factor X5)
- RFXANK (regulatory factor X associated ankyrin containing protein)
- RFXAP (regulatory factor X associated protein)
- SERPINE1 (serpin family E member 1)
- TGFB1 (transforming growth factor beta 1)
- TLR7 (toll like receptor 7)
- TNF (tumor necrosis factor)
- VEGFA (vascular endothelial growth factor A)
